GO term: minor groove of adenine-thymine-rich DNA binding
Species: Mus musculus
Database: Gene Ontology annotations
Description: Binding to a DNA structure formed by the minor groove of adenine-thymine-rich DNA regions. Examples of proteins having this function are AT-rich interaction domain (ARID)-containing proteins.
Identifier: GO:0003680
Synonyms: AT binding; AT DNA binding; AT-rich DNA binding
Parent terms: is a DNA secondary structure binding
Aspect: molecular function
Evidence codes: IBA biological aspect of ancestor; IDA direct assay; IEA electronic annotation; IMP mutant phenotype; ISO sequence orthology; ISS sequence or structural similarity

Genes annotated directly (6):
- Hmga1 (high mobility group AT-hook 1): enables, IDA PMID:19389484; IBA; ISO
- H1f0 (H1.0 linker histone): enables, IMP PMID:11413144
- Hmga2 (high mobility group AT-hook 2): enables, IDA PMID:16109425; ISS; IBA; ISO
- Tcf20 (transcription factor 20): enables, IDA PMID:10995766
- Lin54 (lin-54 DREAM MuvB core complex component): enables, IEA; ISO
- Hand2 (heart and neural crest derivatives expressed 2): enables, IEA; ISO

Genes annotated directly: enables, ISO (4):
Hnrnpd, Mef2c, Pax6, Pou3f4
